# Mitochondrial Encephalomyopathies

Organism: Homo sapiens
Source: Harmonizome dataset CTD Gene-Disease Associations
Set type: disease
Association: gene-disease associations by manual literature curation
Measurement: association by literature curation

Genes (8):
FOXRED1 MTRFR NDUFV2 TMEM70 SCO2 DNM1L NDUFS2 MT-TL1

Link: http://ctdbase.org/detail.go?type=disease&acc=MESH:D017237
